Disease: Chediak-Higashi syndrome
Species: Homo sapiens
Database: Alliance of Genome Resources disease annotations
Description: A syndrome characterized by oculocutaneous albinism, immune deficiency, coagulation deficiency and neuropathy and that has material basis in homozygous or compound heterozygous mutation in the lysosomal trafficking regulator gene (LYST) on chromosome 1q42.
Identifier: DOID:2935
Synonyms: Chediak - Steinbrinck anomaly; Chediak-Steinbrinck-Higashi syndrome; CHS; Chédiak-Higashi syndrome; neutropenia and hyperlymphocytosis with large granular lymphocytes; oculocutaneous albinism with leukocyte defect
Parent terms: is a autosomal recessive disease; is a phagocyte bactericidal dysfunction; is a Syndromic Oculocutaneous Albinism; is a Hereditary Autoinflammatory Diseases
Evidence codes: IAGP association of genotype and phenotype; IEA electronic annotation

Associated genes (4):
- LYST (lysosomal trafficking regulator): implicated via orthology, IEA based on BPH1 (Sce), Lyst (Mmu), Lyst (Rno), mv (Dme) | implicated, IAGP
- NSMAF (neutral sphingomyelinase activation associated factor): implicated via orthology, IEA based on BPH1 (Sce)
- WDFY3 (WD repeat and FYVE domain containing 3): implicated via orthology, IEA based on BPH1 (Sce)
- WDFY4 (WDFY family member 4): implicated via orthology, IEA based on BPH1 (Sce)
